PMC6547541-13059 2019 1713 MOESM2 ESM.xlsx-Deg UP-Unnamed 13
Homo sapiens, Enrichr library Rummagene signatures

Study: PMC6547541
Set type: gene sets mined from supplementary tables of open-access papers
Resource: https://rummagene.com/

Labelled up (12):
LARP1, MEIS3, MEIS3P1, MEIS3P2, NR6A1, PHB2, RGMA, SNAI2, SRF, TRIM6, USP2, VWC2L
